Organism: Mus musculus
Source: miEAA, GO Annotations indirect mature

microRNAs (1):
- mmu-miR-17-5p

microRNA set: axonemal basal plate (GO:0097541)
